Organism: Homo sapiens
Source: miEAA, miRBase Seed family mature

microRNAs (1):
hsa-miR-483-3p

microRNA set: CACUCCU
